Organism: Saccharomyces cerevisiae S288C
Source: Saccharomyces Genome Database phenotype annotations

Genes whose perturbation gives this phenotype (1):
- SPE1 (ornithine decarboxylase SPE1): null, classical genetics PMID:7492339

Phenotype: chemical compound accumulation: absent (putrescine)
Parent terms: is a chemical compound accumulation: absent
